nucleotide-excision repair factor 2 complex
Homo sapiens, Harmonizome dataset COMPARTMENTS Text-mining Protein Localization Evidence Scores

One of several protein complexes involved in nucleotide-excision repair; possesses damaged DNA binding activity. In S. cerevisiae, it is composed of Rad4p and Rad23p. (Gene Ontology, GO_0000111)

Set type: cellular component
Association: protein-cellular component associations from automated text-mining of biomedical literature
Measurement: association by text-mining

Genes (16):
PRPH XPC KNTC1 NEFM GCLM KLF1 CETN2 GATA2 FEN1 GCLC HMOX1 S100B EEF2 IL3 CP HMGB1
